# positive regulation of lymphocyte activation

Organism: Bos taurus
Source: Gene Ontology annotations
Aspect: biological process
Evidence codes: IEA electronic annotation

Any process that activates or increases the frequency, rate or extent of lymphocyte activation.

Genes annotated directly (2):
- CLEC7A (C-type lectin domain containing 7A): involved in, IEA
- IL21 (interleukin 21): involved in, IEA

Further genes annotated to more specific terms (143):
- A0A3Q1LT19
- ABL1 (ABL proto-oncogene 1, non-receptor tyrosine kinase)
- AGER (advanced glycosylation end-product specific receptor)
- AIF1 (allograft inflammatory factor 1)
- AMBRA1 (autophagy and beclin 1 regulator 1)
- ANXA1 (annexin A1)
- B2M (beta-2-microglobulin)
- BCL6 (BCL6 transcription repressor)
- BMI1 (BMI1 proto-oncogene, polycomb ring finger)
- BOLA-DMB (major histocompatibility complex, class II, DM beta)
- BOLA-DOA (major histocompatibility complex, class II, DO alpha)
- BOLA-DQA2 (major histocompatibility complex, class II, DQ alpha 2)
- BOLA-DQB1 (MHC class II antigen)
- BOLA-DRA (major histocompatibility complex, class II, DR alpha)
- BOLA-DRB2 (histocompatibility complex, class II, DR beta 2)
- BOLA-DRB3 (major histocompatibility complex, class II, DRB3)
- BRD2 (bromodomain containing 2)
- CARD11 (caspase recruitment domain family member 11)
- CAV1 (caveolin 1)
- CCDC88B (coiled-coil domain containing 88B)
- CCL5 (C-C motif chemokine ligand 5)
- CD27 (CD27 molecule)
- CD274 (CD274 molecule)
- CD276 (CD276 molecule)
- CD28 (CD28 molecule)
- CD320 (CD320 molecule)
- CD3E (CD3 epsilon subunit of T-cell receptor complex)
- CD40LG (CD40 ligand)
- CD47 (CD47 molecule)
- CD5 (CD5 molecule)
- CD6 (CD6 molecule)
- CD74 (CD74 molecule)
- CD80 (CD80 molecule)
- CD81 (CD81 molecule)
- CYRIB (CYFIP related Rac1 interactor B)
- DDRGK1 (DDRGK domain containing 1)
- DOCK8 (dedicator of cytokinesis 8)
- DPP4 (dipeptidyl peptidase 4)
- DUSP10 (dual specificity phosphatase 10)
- EP300 (E1A binding protein p300)
- EPHB2 (EPH receptor B2)
- F1MUR8
- FADD (Fas associated via death domain)
- FBXO38 (F-box protein 38)
- FCHO1 (FCH and mu domain containing endocytic adaptor 1)
- FCRL3 (Fc receptor like 3)
- FGF10 (fibroblast growth factor 10)
- FOXO3 (forkhead box O3)
- FOXP3 (forkhead box P3)
- G5E5T5
- GATA3 (GATA binding protein 3)
- GLI3 (GLI family zinc finger 3)
- GPR183 (G protein-coupled receptor 183)
- HHLA2 (HHLA2 member of B7 family)
- HMCES (5-hydroxymethylcytosine binding, ES cell specific)
- HSPD1 (heat shock protein family D (Hsp60) member 1)
- HSPH1 (heat shock protein family H (Hsp110) member 1)
- ICOS (inducible T cell costimulator)
- ICOSLG (inducible T cell costimulator ligand)
- IFNG (interferon gamma)
- IGF1 (insulin like growth factor 1)
- IGF2 (insulin like growth factor 2)
- IGFBP2 (insulin like growth factor binding protein 2)
- IHH (Indian hedgehog signaling molecule)
- IL12A (interleukin 12A)
- IL12B (interleukin 12B)
- IL12RB1 (interleukin 12 receptor subunit beta 1)
- IL15 (interleukin 15)
- IL1A (interleukin 1 alpha)
- IL1B (interleukin 1 beta)
- IL23A (interleukin 23 subunit alpha)
- IL2RA (interleukin 2 receptor subunit alpha)
- IL4 (interleukin 4)
- IL4I1 (interleukin 4 induced 1)
- IL6 (interleukin 6)
- IL6ST (interleukin 6 cytokine family signal transducer)
- IL7 (interleukin 7)
- IRS2 (insulin receptor substrate 2)
- JAK2 (Janus kinase 2)
- KAT5 (lysine acetyltransferase 5)
- KMT5B (lysine methyltransferase 5B)
- KMT5C (lysine methyltransferase 5C)
- LCK (LCK proto-oncogene, Src family tyrosine kinase)
- LEP (leptin)
- MAD2L2 (mitotic arrest deficient 2 like 2)
- MEF2C (myocyte enhancer factor 2C)
- MMP14 (matrix metallopeptidase 14)
- MSH2 (mutS homolog 2)
- NCKAP1L (NCK associated protein 1 like)
- NFKBIZ (NFKB inhibitor zeta)
- NKAP (NFKB activating protein)
- NLRP3 (NLR family pyrin domain containing 3)
- NOD2 (nucleotide binding oligomerization domain containing 2)
- PCID2 (PCI domain containing 2)
- PCK1 (phosphoenolpyruvate carboxykinase 1)
- PIK3R6 (phosphoinositide-3-kinase regulatory subunit 6)
- PMS2 (PMS1 homolog 2, mismatch repair system component)
- PPP3CA (protein phosphatase 3 catalytic subunit alpha)
- PTPN22 (protein tyrosine phosphatase non-receptor type 22)
- PTPRC (protein tyrosine phosphatase receptor type C)
- PYCARD (PYD and CARD domain containing)
- RAG1 (recombination activating 1)
- RASAL3 (RAS protein activator like 3)
- RASGRP1 (RAS guanyl releasing protein 1)
- RHOA (ras homolog family member A)
- RHOH (ras homolog family member H)
- RIF1 (replication timing regulatory factor 1)
- SART1 (spliceosome associated factor 1, recruiter of U4/U6.U5 tri-snRNP)
- SASH3 (SAM and SH3 domain containing 3)
- SH3KBP1 (SH3 domain containing kinase binding protein 1)
- SHH (sonic hedgehog signaling molecule)
- SHLD1 (shieldin complex subunit 1)
- SIRPA (signal regulatory protein alpha)
- SOCS1 (suppressor of cytokine signaling 1)
- SOCS5 (suppressor of cytokine signaling 5)
- SOX12 (SRY-box transcription factor 12)
- STAT5A (signal transducer and activator of transcription 5A)
- STAT5B (signal transducer and activator of transcription 5B)
- SYK (spleen associated tyrosine kinase)
- TFRC (transferrin receptor)
- TGFB1 (transforming growth factor beta 1)
- TLR9 (toll like receptor 9)
- TMIGD2 (transmembrane and immunoglobulin domain containing 2)
- TNFRSF13C (TNF receptor superfamily member 13C)
- TNFSF11 (TNF superfamily member 11)
- TNFSF13 (TNF superfamily member 13)
- TNFSF14 (TNF superfamily member 14)
- TNFSF4 (TNF superfamily member 4)
- TNFSF9 (TNF superfamily member 9)
- TNIP2 (TNFAIP3 interacting protein 2)
- TP53BP1 (tumor protein p53 binding protein 1)
- TRAF6 (TNF receptor associated factor 6)
- TYK2 (tyrosine kinase 2)
- TYROBP (transmembrane immune signaling adaptor TYROBP)
- VAV1 (vav guanine nucleotide exchange factor 1)
- VAV3 (vav guanine nucleotide exchange factor 3)
- VNN1 (vanin 1)
- VSIR (V-set immunoregulatory receptor)
- XBP1 (X-box binding protein 1)
- ZAP70 (zeta chain of T cell receptor associated protein kinase 70)
- ZBTB1 (zinc finger and BTB domain containing 1)
- ZNF335 (zinc finger protein 335)
- ZP3 (zona pellucida glycoprotein 3)

Identifier: GO:0051251
Synonyms: up regulation of lymphocyte activation; up-regulation of lymphocyte activation; upregulation of lymphocyte activation
Parent terms: is a positive regulation of leukocyte activation; is a regulation of lymphocyte activation
Regulates: positively regulates lymphocyte activation
Child terms with annotated genes: lymphocyte costimulation (15); positive regulation of natural killer cell activation (5); positive regulation of lymphocyte differentiation (45); positive regulation of lymphocyte proliferation (65); positive regulation of T cell activation (113); positive regulation of B cell activation (43)
